Organism: Sus scrofa
Source: Gene Ontology annotations
Aspect: molecular function
Evidence codes: IEA electronic annotation

Genes annotated directly (1):
- CDIPT: enables, IEA

GO term: CDP-diacylglycerol-inositol 3-phosphatidyltransferase activity
Catalysis of the reaction: myo-inositol + CDP-diacylglycerol = 1-phosphatidyl-1D-myo-inositol + CMP + H+.
Identifier: GO:0003881
Synonyms: phosphatidylinositol synthase activity
Parent terms: is a CDP-alcohol phosphatidyltransferase activity
